RP1L1
Homo sapiens, miEAA, miRTarBase mature

microRNAs (6):
hsa-miR-16-5p, hsa-miR-1909-5p, hsa-miR-335-5p, hsa-miR-4428, hsa-miR-4786-3p, hsa-miR-5189-3p
